unsaturated fatty acid metabolic process
Homo sapiens, Gene Ontology annotations

The chemical reactions and pathways involving an unsaturated fatty acid, any fatty acid containing one or more double bonds between carbon atoms.

Identifier: GO:0033559
Synonyms: unsaturated fatty acid metabolism
Parent terms: is a fatty acid metabolic process
Child terms with annotated genes: unsaturated fatty acid biosynthetic process (38); prostanoid metabolic process (37); arachidonate metabolic process (61); alpha-linolenic acid metabolic process (10); linoleic acid metabolic process (19); lipoxin A4 metabolic process (5); lipoxin B4 metabolic process (2)
Aspect: biological process
Evidence codes: IDA direct assay; IEA electronic annotation

Genes annotated directly (3):
- ALOX12 (arachidonate 12-lipoxygenase, 12S type): involved in, IDA PMID:23504711; IDA PMID:24282679; IDA PMID:25036362
- GSTM1 (glutathione S-transferase mu 1): involved in, IEA
- GSTM2 (glutathione S-transferase mu 2): involved in, IEA

Further genes annotated to more specific terms (97):
DECR2 CYP2A7 ELOVL1 AKR1B1 CYP4F8 ALOX15B FADS3 CYP2A13 FAAH2 MGST3 ELOVL3 GSTP1 CYP2E1 MIF CBR1 PLA2G4B CYP4A22 ABCD1 CES2 ALOX12B ACOT8 CD74 HPGD ACOX1 PTGDS
CYP4Z1 CYP2D7 TBXAS1 PTGR1 CYP2F1 CYP4F3 CYP2D6 CYP1B1 GPX4 ALOXE3 FADS2B GPX1 CYP2A6 PTGR3 ABHD12 FAAH HPGDS CYP1A2 ALOX5 PTGS2 CYP1A1 PTGES CYP2U1 ELOVL4 DAGLB
AKR1C4 CYP4F12 PLA2G4A AWAT1 ACAA1 PTGES3 PTGS1 PLA2G2F CYP4F11 PLA2G4C ELOVL6 ELOVL5 SIGMAR1 CYP2C18 SCD5 GSTA1 TNFRSF1A CTHRC1 CYP4F2 CYP2C8 AKR1C2 PTGR2 PTGIS ALOX15 CYP2B6
SCD CYP2J2 SCP2 PRXL2B EPHX1 PLA2G10 ELOVL7 CYP2C19 FADS1 ELOVL2 ABHD6 DAGLA PNPLA8 AKR1C1 CYP2C9 DEGS1 PTGES2 FADS2 CYP4A11 MGLL CYP2S1 AKR1C3
